Organism: Mus musculus
Source: MSigDB 2026.2.Mm, GO biological process

Members (70):
- Adgrb1 (adhesion G protein-coupled receptor B1)
- Capn2 (calpain 2)
- Ccl8 (C-C motif chemokine ligand 8)
- Cd53 (CD53 antigen)
- Cflar (CASP8 and FADD-like apoptosis regulator)
- Cxcl10 (C-X-C motif chemokine ligand 10)
- Cxcl12 (C-X-C motif chemokine ligand 12)
- Cxcl9 (C-X-C motif chemokine ligand 9)
- Ehd1 (EH-domain containing 1)
- Ehd2 (EH-domain containing 2)
- Flt3l (FMS-like tyrosine kinase 3 ligand)
- Gdf15 (growth differentiation factor 15)
- Il36g (interleukin 36G)
- Il4 (interleukin 4)
- Il4ra (interleukin 4 receptor, alpha)
- Mapk14 (mitogen-activated protein kinase 14)
- Myod1 (myogenic differentiation 1)
- Myog (myogenin)
- Nfatc2 (nuclear factor of activated T cells, cytoplasmic, calcineurin dependent 2)
- Plekho1 (pleckstrin homology domain containing O1)
- Ripor2 (RHO family interacting cell polarization regulator 2)
- Rpl10 (ribosomal protein L10)
- Rpl10a (ribosomal protein L10A)
- Rpl11 (ribosomal protein L11)
- Rpl12 (ribosomal protein L12)
- Rpl13 (ribosomal protein L13)
- Rpl13a (ribosomal protein L13A)
- Rpl14 (ribosomal protein L14)
- Rpl15 (ribosomal protein L15)
- Rpl17 (ribosomal protein L17)
- Rpl18 (ribosomal protein L18)
- Rpl18a (ribosomal protein L18A)
- Rpl19 (ribosomal protein L19)
- Rpl21 (ribosomal protein L21)
- Rpl23 (ribosomal protein L23)
- Rpl23a (ribosomal protein L23A)
- Rpl24 (ribosomal protein L24)
- Rpl26 (ribosomal protein L26)
- Rpl27 (ribosomal protein L27)
- Rpl27a (ribosomal protein L27A)
- Rpl28 (ribosomal protein L28)
- Rpl29 (ribosomal protein L29)
- Rpl30 (ribosomal protein L30)
- Rpl31 (ribosomal protein L31)
- Rpl32 (ribosomal protein L32)
- Rpl34 (ribosomal protein L34)
- Rpl35 (ribosomal protein L35)
- Rpl35a (ribosomal protein L35A)
- Rpl36 (ribosomal protein L36)
- Rpl36a (ribosomal protein L36A)
- Rpl37 (ribosomal protein L37)
- Rpl37a (ribosomal protein L37a)
- Rpl38 (ribosomal protein L38)
- Rpl39 (ribosomal protein L39)
- Rpl3l (ribosomal protein L3-like)
- Rpl4 (ribosomal protein L4)
- Rpl41 (ribosomal protein L41)
- Rpl5 (ribosomal protein L5)
- Rpl6 (ribosomal protein L6)
- Rpl7 (ribosomal protein L7)
- Rpl7a (ribosomal protein L7A)
- Rpl8 (ribosomal protein L8)
- Rpl9 (ribosomal protein L9)
- Rplp0 (ribosomal protein lateral stalk subunit P0)
- Rplp1 (ribosomal protein lateral stalk subunit P1)
- Rplp2 (ribosomal protein lateral stalk subunit P2)
- Scgb3a1 (secretoglobin, family 3A, member 1)
- Tmem182 (transmembrane protein 182)
- Tnfsf14 (tumor necrosis factor (ligand) superfamily, member 14)
- Uba52 (ubiquitin A-52 residue ribosomal protein fusion product 1)

Set: GOBP_REGULATION_OF_MYOBLAST_FUSION
regulation of myoblast fusion
Exact source: GO:1901739
